microRNA set: GO0003846 2 acylglycerol o acyltransferase activity
Species: Homo sapiens
Database: miEAA, miRWalk GO mature

microRNAs (4):
hsa-miR-125b-5p, hsa-miR-183-5p, hsa-miR-26b-5p, hsa-miR-484
